Organism: Homo sapiens
Source: ChEA3 tissue library, fibroblast
Content: genes co-expressed with the factor in samples of this tissue

Co-expressed genes (300):
MT-ND5 FTO LRRC4 TMEM212 KPNA5 ATP9B ADAMTSL3 WDPCP FAM241A KIAA1328 CYSLTR1 GOSR1 MIPOL1 SFT2D2 MORC4 PARP15 EPC1 FRK FAM228B TCF4 SULT1B1 CFAP54 MBD5 ASTN2 ORC4
FSIP2 TBC1D8B BLOC1S6 SMAD2 SPINK9 ODF2L WDFY2 NEDD4 ASB3 FEZ2 NOPCHAP1 ORC6 KLF6 SRGAP2 MED13L LRRC37A2 NAV2 WEE1 GLIPR1L2 CFLAR CCDC125 HERC2P5 TMEM45A KCNB1 TANC2
HERC2P8 ANKRD36BP2 LRRFIP2 C15orf40 TBX3 TMEM182 FGF14 RP11-153M7.3 DGKH RP11-98J23.1 PCDHA4 L2HGDH ABL2 FNIP1 SAMD11P1 AK3P5 SLC25A39P1 GRIK2 VMP1 TRA2B METTL21A CYP3A5 CBFA2T2 RBPMS2P1 BAZ2B
RASEF EYS ATP10B CDC42EP3P1 WHAMM RP11-346C16.2 RP11-454F8.2 RP11-567G24.1 RILPL2 ARL17A ARID1B RP11-745A24.1 PRDM2 PEAK1 INTU SRGAP1 RRAGC RP11-307A17.2 C4orf36 ATXN1 RASAL2 REV3L RP11-397P13.6 RP11-253M7.3 PPIP5K2
KLHL21 TLE4 RP11-192H23.4 KLRD1 RP11-468E2.4 MED28P1 TMPPE PPP1R26P1 CLN5 GSK3B AAK1 STARD8 MT-ND2 HERC2P9 RPAP2 DOC2A CHD2 DSEL KMT2E HECW2 SSTR1 MT-ND6 RP11-96J15.1 ZNF385C ACOT11
CBLB ZFP36L1 DNM1P51 SSBP2 GGNBP2 DOCK10 KRTAP4-11 OPHN1 TRAK1 MTND4P12 TCAF2 TIPARP MRNIP LRTOMT RP11-437B10.1 ANKRD28 ARRDC3 B3GNT4 IER5 YOD1 NR1I3 GALR1 LRRC57 INPP4B AL590235.1
DST LRIG2 HNRNPRP1 NRP1 ABHD17AP3 AC017081.1 AC017081.3 DOCK5 AMDHD1 DPY19L2P2 KIF13A CLEC2B NAIP ETF1P2 ANKRD12 RNF115 VPS13B ZNF562 TFAP2A KCNC4 TIGD1 POU5F1P4 RPSAP52 ENOSF1 RP11-635N19.2
AKAP13 FNIP2 RBBP6 KYNU CATSPERB BBS5 FRYL UPF3AP3 TMEM184A ZKSCAN3 MTND1P2 TCTN1 KRT18P57 AC012513.4 EID3 ZNF789 DEGS2 SRRM1 HTN1 FAM110A RP3-403A15.5 GDNF CFAP69 WHAMMP3 CCDC122
MTND6P3 KRT18P31 GOLGA4 CACNA1C NFAT5 CCDC59 CRIPTOP6 MAPKAP1 TSPAN5 CNKSR3 NBPF10 KAT6B REL CATSPERH ROCK2 RP11-381O7.3 TSSC2 MTCYBP18 FAM221A CNTD1 AFG2A MAPK8 LCORL RP11-193I22.2 PTGR3
AL023806.1 AC008522.1 HMGB1P7 CAPS SBF2 G6PC1 TYRO3P SERPINA10 RP11-504P24.3 CPLANE1 SRPK2P1 ADH5P3 RP11-188C12.2 CELF2 PCDHGA8 DCLK2 CEP89 LCOR SNRNP35 RP11-445J14.1 VCPIP1 POLR2J3 WTIP RP11-432F4.2 CARF
PDE1C PATE4 TPM3P9 SPATS2L FAM149B1 CLEC7A PER3 CIMIP2A TERB1 MUC6 TPST2P1 C4BPB MKLN1 SLC16A7 ZC3H11D PGM5P2 HELB VPS26C PEX5L KMT2A RP11-578F21.1 MIER1 DCAF16 SRP72 CDH18
RPS6KA5 B4GALNT2 CEP68 MTRFR HLA-DQA1 RPS3AP47 PDS5B DNAAF6 CYB5R4 MTCL2 RP11-10O17.1 NBPF9 MYLK3 SLC38A9 MTND6P4 SCAND2P ZNF217 NCOA6 RP11-407P15.1 NOS1 MT-ND1 GPATCH2L XKR9 C2orf81 ZNF766

Transcription factor: PBX3 (PBX homeobox 3)
